Organism: Homo sapiens
Source: ChEA3, ENCODE ChIP-seq library
Content: genes bound by the factor in one ENCODE ChIP-seq experiment

Putative targets (1408):
AADAC, AAGAB, AAK1, ABCA12, ABCA15P, ABCC2, ABCC3, ABCE1, ABHD2, ABI3, ABI3BP, ABITRAM, ABLIM1, ACAD9, ACAP3, ACSF2, ACTR1B, ACTR3C, ADAM9, ADAMTS1, ADAMTS14, ADAP1, ADGRG6, ADGRL1, ADGRV1,
ADNP2, ADORA3, AEN, AGAP2, AGPAT4, AHCYL1, AHI1, AHI1-DT, AHNAK2, AKIRIN1, AKT1S1, AKT2, AKT3, ALDH4A1, ALDOA, ALS2, AMHR2, AMOTL2, AMPD2, ANAPC10, ANAPC13, ANKMY2, ANKRD1, ANKRD12, ANKRD13A,
ANKRD2, ANKRD52, ANTXR1, ANXA1, ANXA2, AP2A2, AP2B1, AP3M2, AP4M1, APOA5, APTX, AQP5, ARAF, ARFGAP1, ARG2, ARHGDIB, ARID1A, ARID5B, ARIH1, ARL4C, ARL6IP6, ARPC4, ARPC4-TTLL3, ART4, ASAH1,
ASAP1, ASB5, ASB9, ASH1L, ASPH, ATF3, ATF7, ATG16L2, ATG5, ATN1, ATP5F1D, ATP5MC1, ATP5PD, ATP6V0C, ATP8A1, ATP9B, ATPSCKMT, ATRNL1, AXIN2, B3GALNT2, B3GAT3, BABAM1, BACH2, BAG2, BBC3,
BCAR1, BCCIP, BCL10, BCL6, BCL7B, BCL9, BCL9L, BCRP2, BDKRB1, BDKRB2, BDP1, BEST1, BFSP1, BHLHE41, BIRC2, BLID, BLOC1S1, BMAL2, BNC1, BRAF, BRAT1, BSDC1, BTG3, BUD31, BZW1,
BZW2, C1QTNF6, CACNB1, CALB2, CALCOCO2, CALM3, CAMK2D, CAMKK1, CAMTA1, CAP2, CAPN2, CAPS2, CASZ1, CAV1, CBR3, CBY1, CCDC121, CCDC159, CCDC169, CCDC169-SOHLH2, CCDC197, CCDC63, CCDC85B, CCDC85C, CCL2,
CCL26, CCN1, CCN2, CCNB1IP1, CCNI, CCT5, CD151, CD164, CD68, CD84, CDADC1, CDC40, CDC42, CDC45, CDCA7L, CDH17, CDIPT, CDK16, CDO1, CDON, CDT1, CDV3, CEACAM20, CEBPB, CELSR3,
CENATAC, CENPE, CENPN, CENPP, CENPU, CEP57, CEP63, CFAP221, CFAP74, CGB1, CHD9, CHI3L2, CHMP1B, CHMP3, CHP1, CHRNA6, CHRNA9, CHST11, CHST4, CIMAP1C, CIRBP, CLCN3, CLDN6, CLEC14A, CLRN1,
CLRN1-AS1, CLTB, CLU, CMTR1, CNDP2, CNN1, CNN3, CNOT10, CNOT6, CNTROB, COG5, COL12A1, COL18A1-AS1, COL19A1, COL7A1, COL8A1, COLGALT1, COMMD6, COPS3, COPS5, COPS6, COQ8B, COTL1, CPA4, CPE,
CPSF2, CRABP2, CRBN, CRELD1, CRTAP, CRYBB2P1, CRYGC, CRYM, CSMD2, CSNK2A1, CSPP1, CSRNP1, CSTB, CTDNEP1, CTHRC1, CTNNA1, CTNNAL1, CTTN, CTTNBP2NL, CTU2, CUL2, CWC27, CYB5D2, CYCS, CYFIP1,
CYTOR, DAP3, DAPK3, DAW1, DBP, DCPS, DCUN1D3, DDIT3, DDR2, DDX10, DDX21, DDX51, DDX54, DDX60L, DENND1B, DENND5A, DEPDC4, DGAT2, DGKB, DHTKD1, DHX32, DHX57, DIAPH1, DIRAS1, DIRC1,
DISP3, DLEU2, DLGAP1-AS1, DLST, DNAAF19, DNAH1, DNAI1, DNAJA4, DNAJC14, DNAJC27, DNAJC27-AS1, DNAJC9, DNMT1, DOHH, DOT1L, DPM1, DPP4, DPP9, DPY19L2P1, DSCR9, DST, DTNA, DUS4L, DUSP1, DUSP10,
DUSP14, DUSP16, DUSP2, DUSP5, DUSP8, DUT, DXO, DYNLT1, E2F6, ECM1, EEA1, EED, EEF1A2, EEF1D, EEF2, EFCAB14, EFTUD2, EHD3, EIF3B, EIF3J, EIF4E, ELF1, ELK3, ELP1, EMP3,
ENAH, ENC1, ENO1, ENO1-AS1, ENSA, ENTPD3-AS1, EPB41, EPB41L4A-AS1, EPHA2, EPHB2, ERCC1, ESYT1, ESYT2, ETV2, EWSR1, EXOSC9, F3, FADD, FAIM2, FAM110A, FAM111B, FAM156A, FAM174A, FAM177A1, FAM184A,
FAM20B, FAM43A, FAM53C, FAM76B, FAM86DP, FAM86EP, FANCI, FANCM, FAP, FBXL14, FBXO33, FBXO34, FBXO7, FCHSD2, FCRLB, FGF11, FGGY, FKBP3, FLACC1, FLCN, FLNC, FLRT2, FLRT3, FMR1NB, FOS,
FOSB, FOSL1, FOSL2, FOXO3, FRAT1, FRAT2, FRMD6-AS1, FSIP1, FSTL3, FUNDC2, FURIN, FUS, FUZ, FXYD2, GABARAPL1, GADD45A, GALNT10, GALNT3, GARIN2, GARIN5A, GAS5, GATA3, GBE1, GBP2, GCNT1,
GDF9, GDPD4, GET3, GFAP, GIPC1, GIT2, GJA9, GJD4, GLG1, GLI3, GLIPR1L2, GLIS3, GLYCTK, GNB2, GNGT2, GNPDA1, GOLPH3, GON4L, GPAT4, GPATCH2, GPC1, GPCPD1, GPN1, GPNMB, GPR108,
GPR137C, GPR173, GPR20, GPR3, GPR39, GPR87, GPX1, GPX4, GRIPAP1, GRSF1, GSDME, GTF2H1, GTF3A, GTF3C1, GUCY2D, GXYLT2, GZF1, H1-2, H1-4, H1-5, H2AC16, H2AC6, H2BC4, H2BC5, H4C2,
H4C3, H4C5, H4C8, HAP1, HAUS2, HAUS5, HAUS8, HCFC1, HCFC1R1, HCRT, HDAC1, HDAC2, HDAC7, HECA, HEG1, HES4, HEXB, HEXIM1, HIVEP3, HK2, HLA-DPB2, HNRNPA0, HOXC10, HPS4, HPS5,
HRCT1, HRH1, HSD17B3, HSPA5, HTR1D, HTR7, HYAL2, HYMAI, IBA57, ICA1, ID1, IFRD1, IFT20, IFT52, IFT57, IGF1, IGFBP6, IGFN1, IKBKG, IL12B, IL24, IL31RA, IL32, IL6, IL7R,
ING4, INO80C, INPP5A, INTS10, INTU, IPPK, IQCH, IQCN, IRF2BP2, IRF2BPL, IRF6, IRGM, ISCA2, ISG20, ITGA2, ITGA7, ITGAV, ITGB1, ITGBL1, ITIH4, ITPKC, IVL, JAK2, JOSD1, JPT1,
JUN, JUNB, JUND, KANSL3, KAT6A, KATNB1, KATNIP, KCNAB2, KCNAB3, KCNH4, KCNK2, KCTD2, KCTD20, KDM1B, KDM6B, KDSR, KIAA0513, KIAA1671, KIAA2013, KIF20B, KIF5C, KIFC3, KLC1, KLF11, KLF4,
KLF6, KLF7, KLHL41, KMT2E, KMT2E-AS1, KMT5C, KPNA5, KRT18, KRT19, KRT38, KRT7, KRT8, KRT80, KRTAP10-5, KRTAP2-4, KRTAP21-3, KTN1, KTN1-AS1, KYAT1, KYAT3, LACTB2, LAMB3, LAMC1, LANCL2, LAP3,
LAPTM4B, LARP4, LARP6, LARP7, LGALS1, LHX6, LIMK1, LIN54, LINC00111, LINC00114, LINC00161, LINC00460, LINC00525, LITATS1, LLPH, LMNA, LMO7, LOXL1, LOXL3, LPAR6, LPIN1, LRP4, LRPPRC, LRRC23, LRRC41,
LRRC57, LRRC58, LRRC61, LRRC8A, LRRTM2, LSG1, LTBP3, LUC7L2, LUZP1, LY6K, LYPD1, LYRM1, LZTFL1, MACROD2-AS1, MAD2L2, MADD, MAFF, MAFK, MAGOHB, MALAT1, MALT1, MANEAL, MAOA, MAP2K3, MAP3K13,
MAP3K14, MAP7D1, MAPK6, MAPKAPK5, MAPRE2, MARCHF4, MARK4, MAST2, MAT2A, MBD6, MBLAC1, MBNL1, MBNL1-AS1, MBNL2, MBTD1, MCC, MCL1, MCM4, MCM7, MED15, MEF2D, MEGF6, MEIS1, MELTF, MESP2,
MESTIT1, METRN, METTL21C, METTL4, METTL8, MFAP2, MGAT5B, MGRN1, MGST3, MIA2, MIAT, MICAL2, MICALL1, MICALL2, MIOS, MIR106B, MIR1208, MIR1245A, MIR1245B, MIR128-1, MIR1288, MIR1292, MIR1293, MIR1538, MIR155,
MIR21, MIR210, MIR210HG, MIR2117, MIR214, MIR221, MIR222, MIR2278, MIR24-2, MIR25, MIR3120, MIR3148, MIR3188, MIR3190, MIR3191, MIR3193, MIR3198-2, MIR3668, MIR3926-1, MIR3926-2, MIR3973, MIR4260, MIR4278, MIR4280, MIR4289,
MIR4439, MIR4451, MIR4462, MIR4470, MIR4472-2, MIR4492, MIR4505, MIR450A1, MIR450A2, MIR450B, MIR4645, MIR4646, MIR4651, MIR4653, MIR4708, MIR4713, MIR4733, MIR4799, MIR542, MIR548AD, MIR548F3, MIR563, MIR583, MIR605, MIR612,
MIR641, MIR93, MIR942, MLF1, MLST8, MLXIP, MMGT1, MMP12, MMP13, MNT, MOCS3, MORN2, MOXD1, MPP4, MPST, MPV17, MRPL4, MRPL46, MRPL57, MRPS11, MRPS24, MRPS27, MRTFA, MSH4, MT1E,
MT2A, MTCH1, MTERF3, MTHFSD, MTMR11, MTMR14, MTRNR2L3, MXD1, MYCT1, MYEF2, MYH2, MYL12A, MYL12B, MYL6, MYO1B, MYO9B, MYOZ2, MYT1, N4BP1, N4BP3, NAA16, NARS2, NBEAL1, NCBP1, NCRUPAR,
NDC80, NDRG1, NDST2, NDUFB1, NDUFB10, NEAT1, NECTIN3, NECTIN3-AS1, NEGR1, NEK6, NEK7, NEK9, NELFA, NEURL1, NEXN, NF1, NFAT5, NFATC2, NFYB, NIBAN2, NIPSNAP2, NLRX1, NNMT, NOC4L, NOCT,
NOL8, NOP53, NOP56, NPAS4, NPC2, NPHP4, NR1D2, NR6A1, NSMF, NTN4, NUAK1, NUBPL, NUDT18, NUP42, OC90, OCIAD1, OCIAD2, OGA, OR2F2, OR51Q1, OXR1, P4HTM, PABIR3, PACRGL, PADI3,
PAFAH1B2, PAFAH1B3, PAICS, PAK1, PAM, PAPPA, PARK7, PARP2, PARP4, PAXIP1, PCNX2, PCOLCE2, PCSK7, PDAP1, PDCD1LG2, PDIK1L, PDXDC1, PDXDC2P, PEA15, PER2, PEX11G, PFDN4, PHF19, PHF8, PHLDA2,
PHRF1, PI4KA, PIEZO1, PIF1, PIK3R3, PIP4K2B, PITHD1, PITPNA, PITPNM2, PJA2, PKIA, PKM, PKNOX1, PKP3, PLA2G4C, PLA2G4F, PLAC8, PLAT, PLCE1, PLCXD3, PLD1, PLEK2, PLEKHA2, PLEKHG4, PLRG1,
PLTP, PLXNA3, PM20D2, PMAIP1, PMVK, PNMA1, PNN, PNPLA3, PNPLA4, POGLUT3, POLD4, POLDIP3, POLG, POLR1A, POLR1B, POLR1G, POLR1H, POLR2A, POLR2L, POP5, POR, PPA1, PPAT, PPBPP2, PPFIA3,
PPIB, PPM1A, PPM1L, PPP1R13L, PPP1R14B, PPP1R15A, PPP2R5B, PPP6R1, PQBP1, PRC1, PRCP, PRDM10, PRDM10-DT, PRDM4, PRDX2, PRECSIT, PRKCI, PRKDC, PRMT1, PRNP, PRPF40A, PRR19, PRR7, PRRT1, PRSS23,
PSAP, PSIP1, PSMA7, PSTK, PTCD2, PTCD3, PTDSS1, PTGR1, PTN, PTOV1, PTP4A2, PTPN13, PTPN21, PTPRH, PTPRS, PTRH1, PUM3, PUSL1, PXT1, PYGO2, RAB11B, RAB11FIP3, RAB13, RAB1B, RAB28,
RAB30, RAB39B, RACK1, RAD18, RAD23A, RAET1E, RAI1, RALA, RALY, RANBP6, RANGAP1, RAPGEF3, RARA, RARB, RASGRP3, RASSF3, RAVER1, RBBP6, RBM25, RBM42, RBMXL1, RBP1, RBPJ, RDH13, REXO2,
RFX1, RHBDD3, RHBDF1, RHOBTB2, RHOQ, RIBC1, RILP, RIMKLA, RIN1, RIN3, RIPK2, RIPOR1, RIPOR3, RMND5A, RMND5B, RNASE7, RNASEK, RNF10, RNF103-CHMP3, RNF112, RNF122, RNF144A, RNF166, RNF182, RNF214,
RNF34, RNF44, RNU11, RNU12, RNU4ATAC, ROCK2, RP2, RP9, RPA3, RPL19, RPL22, RPL23AP32, RPL24, RPL35, RPL41, RPN2, RPP14, RPPH1, RPS27, RPS29, RPS6KL1, RRAS, RRP12, RTKN2, RTN4,
RUNX3, RUSC2, RYBP, S100A10, S100A2, S100A3, S100A6, SACK1G, SAMD10, SARAF, SASH1, SAT1, SCAF1, SCARNA27, SCFD1, SCG2, SCHIP1, SCLT1, SCN9A, SCRN1, SCT, SCYL2, SCYL3, SDCBP, SDSL,
SELENOW, SEMA3C, SEPTIN11, SEPTIN6, SERPINA3, SERPINA6, SERPINB8, SETD5, SEZ6, SFN, SGMS1, SGMS2, SGSM3, SH2D3C, SH2D7, SH3BP5, SH3D19, SH3RF1, SHC3, SHC4, SHISA4, SHTN1, SIGMAR1, SIK1, SIRT4,
SKA3, SKIL, SLBP, SLC11A1, SLC24A5, SLC25A23, SLC25A26, SLC25A37, SLC25A3P1, SLC25A42, SLC25A45, SLC2A12, SLC2A2, SLC35E2A, SLC35E2B, SLC35F5, SLC35G2, SLC35G6, SLC36A4, SLC37A3, SLC45A3, SLC5A11, SLC67A1, SLFN12, SMARCAL1,
SMARCD2, SMC1A, SMC3, SMCHD1, SMG9, SNAP29, SNAR-G1, SNHG15, SNORA10, SNORA13, SNORA15, SNORA38, SNORA51, SNORA64, SNORA65, SNORA67, SNORA70, SNORA71A, SNORA71B, SNORA9, SNORD103C, SNORD11, SNORD110, SNORD111B, SNORD114-14,
SNORD114-15, SNORD114-16, SNORD114-17, SNORD114-21, SNORD114-22, SNORD114-23, SNORD114-24, SNORD114-25, SNORD114-3, SNORD114-4, SNORD114-5, SNORD114-6, SNORD1A, SNORD1B, SNORD33, SNORD34, SNORD35A, SNORD44, SNORD47, SNORD49A, SNORD49B, SNORD65, SNORD70, SNORD74, SNORD75,
SNORD76, SNORD77, SNORD78, SNORD79, SNORD80, SNORD81, SNORD83A, SNORD93, SNORD95, SNORD96A, SNUPN, SNX29, SOD2, SOD3, SP140L, SPACA5, SPARC, SPATA12, SPATA17, SPATA24, SPATA2L, SPRR1B, SPTBN2, SPTBN5, SREBF2,
SREK1IP1, SRPK1, SRPX2, SRRD, SRXN1, SS18, SS18L1, SSBP2, SSBP3, ST6GALNAC4, STAMBPL1, STAT1, STAT3, STAT6, STK35, STK40, STMN2, STMN4, STX12, STX1A, STX3, STXBP3, SULT4A1, SULT6B1, SUMF2,
SUPT4H1, SYN1, SYNGR1, SYNGR3, SYNPO, SYP, SYT11, SYT14, SYTL3, SYVN1, TADA3, TAF15, TAFAZZIN, TAGLN2, TANK, TARDBP, TBC1D17, TBC1D25, TBL1X, TCEANC, TCP11L2, TEAD1, TENM2, TENT5B, TEX38,
TFCP2, TFE3, TGFBR2, TGIF2LX, THAP9, THOC6, TIGD5, TIMM17B, TIMM44, TIPE3, TIPRL, TIRAP, TLN2, TLR6, TM4SF19, TM4SF19-DYNLT2B, TMC4, TMEM105, TMEM14A, TMEM156, TMEM158, TMEM187, TMEM198B, TMEM205, TMEM219,
TMEM39A, TMEM59L, TMEM87B, TMPRSS11D, TMT1A, TMTC4, TNC, TNFAIP1, TNFRSF12A, TNFRSF18, TNFRSF6B, TNFRSF9, TNFSF18, TNKS2, TP53, TPBG, TPM2, TPMT, TRAPPC1, TRAPPC2B, TRIB1, TRIB2, TRIM25, TRIM47, TRIM5,
TRIM59, TRIM8, TRIM9, TRIP10, TRIP6, TRNT1, TSC22D2, TSLP, TSPAN31, TSPAN4, TSPAN7, TST, TSTD2, TTC1, TTC16, TTC28, TTLL7, TTYH3, TUBA1C, TUBB2A, TUBB3, TUBB6, TUBG2, TULP3, TXNDC15,
TXNDC16, TXNL1, UBA1, UBA3, UBALD1, UBAP1, UBC, UBE2A, UBE2B, UBE2H, UBQLN1, UBXN4, UCHL1, UCHL3, UCN2, UFD1, UFSP2, UGT2B4, UHRF1, UIMC1, ULK4, UMPS, UPP1, UQCRC2, UQCRH,
UQCRQ, UROS, USP12, USP15, USP22, USP3, USP36, USP9X, UTP18, VANGL2, VASP, VAV2, VCL, VDR, VGF, VIM, VOPP1, VPS37B, VTRNA1-1, VWA3A, VWA5A, WASF1, WASF2, WASL, WDR74,
WRAP53, XG, XGY2, XKR9, YAP1, YTHDC2, YWHAH, YY1AP1, ZBED2, ZBTB21, ZBTB37, ZBTB4, ZBTB47, ZBTB7B, ZC3H10, ZC3H12A, ZC3H4, ZDHHC2, ZDHHC5, ZEB2, ZEB2-AS1, ZFAND2B, ZFAND3, ZFPM1, ZFYVE27,
ZG16, ZKSCAN1, ZMYND11, ZNF121, ZNF182, ZNF217, ZNF219, ZNF276, ZNF300, ZNF300P1, ZNF335, ZNF341, ZNF367, ZNF428, ZNF460, ZNF483, ZNF512, ZNF512B, ZNF513, ZNF543, ZNF547, ZNF555, ZNF593, ZNF639, ZNF646,
ZNF668, ZNF687, ZNF702P, ZNF827, ZNF839, ZSCAN31, ZYX, ZZEF1

Experiment (factor, cell type, genome): JUND SKNSH HG19
